# ZNF845 (zinc finger protein 845)

Organism: Homo sapiens
Source: ChEA3 tissue library, other lower GI
Content: genes co-expressed with the factor in samples of this tissue

Co-expressed genes (300):
WDR89, OBI1, ZNF761, ZNF322, ZNF256, ZNF28, SMURF2, ROCK1, TMF1, ZNF518A, C3orf38, CREB1, KLRA1P, CSNK1A1, PGGT1B, EIF2AK3, ALG1L2, XX-CR54.1, ANKRD18EP, OR2C3, ZNF137P, RMDN2, ZNF267, CC2D2B, IFT70A,
DONSON, CTD-2083E4.5, CTD-2331H12.8, VDAC1P8, RP11-1023L17.1, SEC22B, SLC30A5, IFT70B, RP5-1021I20.4, TAOK1, ALG10, ARK2N, HYCC2, ZNF564, RCAN3, EPB41L5, LL22NC03-80A10.6, ZNF23, CCSAP, TMC3, CASP8AP2, ZNF816, BCLAF3, GNRHR, SMAD1,
SNX18P3, RP11-266K4.1, ZFP90, PLGLB1, ZNF718, RP11-504P24.3, STAT4, RP11-815J4.6, TTBK2, RP5-1173I20.1, ZNF550, ZNF140, RASGRP1, ZNF468, SYNJ2BP, STX6, STXBP5, MOB1A, RP11-496H1.1, THUMPD3, KLRC4-KLRK1, RNF2, ARHGAP42, ARHGAP11B, LRRC37A6P,
LDHAL6FP, ANKEF1, ANKRD20A19P, FAM149B1, ANKRD6, TEX21P, BEND3, WEE2, ADCY10P1, DENND6A, MRPS31P4, RAB40A, LRRC8B, BMS1P22, ZNF883, B4GALT6, RBM12B, SMG1P6, FAM91A1, HLA-L, HDX, MOSMO, HAPSTR1, API5, PEX1,
DPY19L4, OVOS2P, ZNF702P, SEPTIN14P19, ARAP2, GPATCH2L, TAC4, ROCK1P1, BEND3P1, IMPA1, P2RY1, TMEM128, WRN, RP11-726G1.1, AC007875.2, METTL15, RP11-204M4.2, MRPS31P5, GALNT7, RAB27B, TUBGCP3, CTC-459F4.6, ITFG1, GRPEL2, ANKRD18DP,
SMG1P2, CD96, ERCC8, ZNF808, RNF14, INO80D, UHRF2, ORC3, MTERF1, ACVR2A, RP11-481A20.10, LRRC7, RP11-335G20.7, AC009120.3, SCAMP1, LHX4, ZNF525, ZNF404, ZDHHC20, NSUN3, FBXL13, PRPF18, GUSBP1, DISC1, GOLM2,
CPEB2, GNPNAT1, MCTP2, TMEM62, NDUFV2P1, PARP8, PIP4P2, NAB1, OSGEPL1, CECR7, TMEM260, TPTE2P2, CARINH, LRRC37A17P, DUSP19, DET1, RP11-568K15.1, C21orf91, RAB11FIP2, PSPC1, SHLD2, FAR2, ADO, NPM1P26, RNF103,
ZNF512, PLEKHA2, PFN1P2, CSNK1A1P1, ZRANB1, SLC38A6, LRRC37BP1, AC007326.1, RAP2C, SHQ1, PLA2R1, RPL23AP81, LINC03124, RP11-308D16.2, CSNK1G1, GXYLT1P4, FBXW11, MIER3, KRTAP5-11, MYO1H, RAB28P5, TPTEP1, PARG, NPM1P37, MFAP3,
CTD-2311M21.2, ATP5F1AP10, DDIT4L, RPL23AP17, MED6, ZNF699, FAR2P4, RP11-159D12.5, ZNF614, NSUN6, BMS1P1, MGAT2, RP11-611O2.3, FAM220A, SLC35A3, CTD-2116N17.1, AC011043.1, TFRC, TLCD4-RWDD3, DNAJB14, FAM184A, YTHDF3, CTTNBP2NL, RP4-777O23.3, FAM90A2P,
C2orf69, RXYLT1, ACBD3, ZNF410, STXBP4, AASDHPPT, SNRK, STK4, SNX16, RP11-484L7.1, AC098826.5, SNAP23, FBXO25, SUGT1P3, USP3, RP11-295P9.13, LCORL, OFCC1, IQCH, AKTIP, MAL2, NARS2, HNRNPU, C5orf34, ASXL3,
PLGLB2, ZNF549, LRRC37A16P, HERC5, COL19A1, ZNF211, FAM231D, TAF1, KLRK1, KLHL42, RIC1, TMOD3, CEP164P1, MMAA, PARGP1, RASGRF2, IGSF5, RPL30P2, TSC22D2, RPS3AP46, ZNF417, RRN3, NT5DC1, RPS6KB1, SUGT1P1,
SCG3, RP1-152L7.5, DGKG, RP11-553K23.2, GPN1, STAM, AC092835.2, GPR65, FAM91A3P, TAS2R12P, GANC, PUS7L, TMSB4XP6, L3HYPDH, TAF5L, ZSCAN20, RP11-1305N21.3, CERS6, RGPD2, NBPF3, UTS2B, MYLK4, USP6NL, RP11-206L10.8, PAXBP1
